FLT3
Homo sapiens, Harmonizome dataset Kinase Library Tyrosine Kinome Atlas

fms-related tyrosine kinase 3. This gene encodes a class III receptor tyrosine kinase that regulates hematopoiesis. This receptor is activated by binding of the fms-related tyrosine kinase 3 ligand to the extracellular domain, which induces homodimer formation in the plasma membrane leading to autophosphorylation of the receptor. The activated receptor kinase subsequently phosphorylates and activates multiple cytoplasmic effector molecules in pathways involved in apoptosis, proliferation, and differentiation of hematopoietic cells in bone marrow. Mutations that result in the constitutive activation of this receptor result in acute myeloid leukemia and acute lymphoblastic leukemia. [provided by RefSeq, Jan 2015] (NCBI Entrez Gene Database, 2322)

Set type: kinase
Association: substrate-kinase associations from high-thorughput and low-thoroughput phosphoproteomics data
Measurement: protein expression by mass spectrometry

Genes (100):
- NDUFS6 (NADH:ubiquinone oxidoreductase subunit S6)
- SMG8 (SMG8 nonsense mediated mRNA decay factor)
- LRBA (LPS responsive beige-like anchor protein)
- CHRNB1 (cholinergic receptor nicotinic beta 1 subunit)
- ARHGEF15 (Rho guanine nucleotide exchange factor 15)
- THRB (thyroid hormone receptor beta)
- MARVELD3 (MARVEL domain containing 3)
- EIF3I (eukaryotic translation initiation factor 3 subunit I)
- EPM2AIP1 (EPM2A interacting protein 1)
- HSPB1 (heat shock protein family B (small) member 1)
- PPP2R5E (protein phosphatase 2 regulatory subunit B'epsilon)
- SHROOM1 (shroom family member 1)
- CHD2 (chromodomain helicase DNA binding protein 2)
- NAALADL2 (N-acetylated alpha-linked acidic dipeptidase like 2)
- MCC (MCC regulator of Wnt signaling pathway)
- POLR2E (RNA polymerase II, I and III subunit E)
- PM20D2 (peptidase M20 domain containing 2)
- EML4 (EMAP like 4)
- MRPS27 (mitochondrial ribosomal protein S27)
- NIPSNAP1 (nipsnap homolog 1)
- GRAMD4 (GRAM domain containing 4)
- TIGIT (T cell immunoreceptor with Ig and ITIM domains)
- TCF25 (TCF25 ribosome quality control complex subunit)
- ZNF169 (zinc finger protein 169)
- PADI2 (peptidyl arginine deiminase 2)
- WWP2 (WW domain containing E3 ubiquitin protein ligase 2)
- SEC14L2 (SEC14 like lipid binding 2)
- SEC14L3 (SEC14 like lipid binding 3)
- UBE2E3 (ubiquitin conjugating enzyme E2 E3)
- UBE2E1 (ubiquitin conjugating enzyme E2 E1)
- UBE2E2 (ubiquitin conjugating enzyme E2 E2)
- RBM25 (RNA binding motif protein 25)
- DDIAS (DNA damage induced apoptosis suppressor)
- CCT8 (chaperonin containing TCP1 subunit 8)
- TFIP11 (tuftelin interacting protein 11)
- FKBP5 (FKBP prolyl isomerase 5)
- DLG3 (discs large MAGUK scaffold protein 3)
- RASGRP4 (RAS guanyl releasing protein 4)
- PSMD2 (proteasome 26S subunit ubiquitin receptor, non-ATPase 2)
- LILRB1 (leukocyte immunoglobulin like receptor B1)
- SPATS2L (spermatogenesis associated serine rich 2 like)
- NDUFB10 (NADH:ubiquinone oxidoreductase subunit B10)
- SEC14L1 (SEC14 like lipid binding 1)
- EIF1 (eukaryotic translation initiation factor 1)
- EIF1B (eukaryotic translation initiation factor 1B)
- LRRK1 (leucine rich repeat kinase 1)
- STX16 (syntaxin 16)
- CKS1B (CDC28 protein kinase regulatory subunit 1B)
- CADM1 (cell adhesion molecule 1)
- GTF2E1 (general transcription factor IIE subunit 1)
- ALKBH3 (alkB homolog 3, alpha-ketoglutarate dependent dioxygenase)
- PDCD5 (programmed cell death 5)
- KCNB1 (potassium voltage-gated channel subfamily B member 1)
- FBXO11 (F-box protein 11)
- LURAP1L (leucine rich adaptor protein 1 like)
- GIMAP4 (GTPase, IMAP family member 4)
- NFYA (nuclear transcription factor Y subunit alpha)
- MAPK6 (mitogen-activated protein kinase 6)
- GSDMD (gasdermin D)
- TERB1 (telomere repeat binding bouquet formation protein 1)
- SLC12A5 (solute carrier family 12 member 5)
- TLK1 (tousled like kinase 1)
- FCRL6 (Fc receptor like 6)
- HINT1 (histidine triad nucleotide binding protein 1)
- PTPN7 (protein tyrosine phosphatase non-receptor type 7)
- UQCRC2 (ubiquinol-cytochrome c reductase core protein 2)
- ZNF639 (zinc finger protein 639)
- PPBP (pro-platelet basic protein)
- GTF2F2 (general transcription factor IIF subunit 2)
- FDFT1 (farnesyl-diphosphate farnesyltransferase 1)
- CHERP (calcium homeostasis endoplasmic reticulum protein)
- C1orf210 (chromosome 1 open reading frame 210)
- PPP2CA (protein phosphatase 2 catalytic subunit alpha)
- CD300LB (CD300 molecule like family member b)
- IKZF3 (IKAROS family zinc finger 3)
- OPHN1 (oligophrenin 1)
- CHRNA7 (cholinergic receptor nicotinic alpha 7 subunit)
- CPLANE1 (ciliogenesis and planar polarity effector complex subunit 1)
- DLG2 (discs large MAGUK scaffold protein 2)
- KTN1 (kinectin 1)
- GREB1 (growth regulating estrogen receptor binding 1)
- PWP2 (PWP2 small subunit processome component)
- TMEM132A (transmembrane protein 132A)
- PDCD4 (programmed cell death 4)
- CEP170B (centrosomal protein 170B)
- SH2D1B (SH2 domain containing 1B)
- CNOT9 (CCR4-NOT transcription complex subunit 9)
- ARPC3 (actin related protein 2/3 complex subunit 3)
- RUSC2 (RUN and SH3 domain containing 2)
- TRPV2 (transient receptor potential cation channel subfamily V member 2)
- TLK2 (tousled like kinase 2)
- CUL3 (cullin 3)
- BCAS2 (BCAS2 pre-mRNA processing factor)
- STK3 (serine/threonine kinase 3)
- ANKZF1 (ankyrin repeat and zinc finger peptidyl tRNA hydrolase 1)
- CALML5 (calmodulin like 5)
- FCHO1 (FCH and mu domain containing endocytic adaptor 1)
- THADA (THADA armadillo repeat containing)
- TRIOBP (TRIO and F-actin binding protein)
- STEAP1 (STEAP family member 1)
